VPS72 (Homo sapiens): relations recorded in curated interaction databases

VPS72 interacts with ACTB (BioGRID) [PMID 35271311]; ACTL6A (IntAct/BioGRID/HPRD) [PMID 15647280, 16230350, 29028833, 35831314]; ACTR5 (HPRD) [PMID 16230350]; ACTR6 (IntAct/BioGRID/HPRD) [PMID 15647280, 16230350, 24463511, 35831314]; ACTR8 (HPRD) [PMID 16230350]; ANP32A (BioGRID) [PMID 26344197]; ANP32B (BioGRID) [PMID 26344197]; ANP32E (IntAct/BioGRID) [PMID 24463511, 26344197]; ATF2 (BIND) [PMID 15546613]; BAG2 (BioGRID) [PMID 33961781]; BRD8 (IntAct/BioGRID/HPRD) [PMID 15647280, 16230350, 24463511, 31753913, 33961781, 35831314]; CALCOCO2 (IntAct/BioGRID/HPRD) [PMID 16189514]; CARD8 (IntAct/BioGRID) [PMID 26186194, 28514442, 33961781]; CBX3 (BioGRID) [PMID 34079125]; CCDC85B (IntAct/BioGRID/HPRD) [PMID 16189514]; CEBPA (BioGRID) [PMID 18239623]; CHCHD4 (BioGRID) [PMID 33961781]; CSGALNACT1 (BioGRID) [PMID 33961781]; CSNK2A1 (BioGRID) [PMID 35271311]; CSNK2A2 (BioGRID) [PMID 35271311]; DCAF1 (BioGRID) [PMID 35831314]; DMAP1 (IntAct/BioGRID/HPRD) [PMID 15647280, 16230350, 20946988, 22939629, 24463511, 26344197 and 3 more]; E2F1 (BIND) [PMID 11799066, 11799067, 15706352, 15731768]; E2F2 (BIND) [PMID 15706352]; E2F3 (BIND/IntAct/DIP) [PMID 15706352, 17517653].
VPS72 interacts with E2F4 (BIND) [PMID 11799066, 11799067, 15525513, 15706352, 15782160, 15861133]; EGR2 (BIND) [PMID 11909874]; EGR3 (BIND) [PMID 11909874]; EIF2B3 (BioGRID) [PMID 35831314]; ELAVL1 (BioGRID) [PMID 19322201]; ELF1 (IntAct/BioGRID) [PMID 35140242]; ELF2 (IntAct/BioGRID) [PMID 35140242]; ELF3 (IntAct/BioGRID) [PMID 35140242]; ELF4 (IntAct/BioGRID) [PMID 35140242]; ELK3 (IntAct/BioGRID) [PMID 35140242]; EP300 (BioGRID) [PMID 33742100]; EP400 (IntAct/BioGRID/HPRD) [PMID 15647280, 16230350, 24463511, 29028833]; EPC1 (IntAct/BioGRID/HPRD) [PMID 15647280, 16230350, 24463511, 27153538, 29028833]; EPC2 (IntAct/BioGRID/HPRD) [PMID 15647280, 24463511, 33961781]; ESR1 (IntAct/BioGRID) [PMID 31527615]; ESR2 (BioGRID) [PMID 29509190]; ETV3 (IntAct/BioGRID) [PMID 35140242]; EWSR1 (IntAct/BioGRID/HPRD) [PMID 16189514, 24999758]; FEV (IntAct/BioGRID) [PMID 35140242]; FMR1 (IntAct) [PMID 31413325]; FOXM1 (BIND) [PMID 15654331]; FOXR1 (IntAct/BioGRID) [PMID 26186194, 28514442, 33961781]; FOXR2 (IntAct/BioGRID) [PMID 26186194, 28514442, 33961781]; H2AZ1 (IntAct/BioGRID) [PMID 22467210, 24463511, 33961781, 35271311]; H2BC1 (IntAct/BioGRID) [PMID 26186194, 28514442, 33961781].
VPS72 interacts with H2BC10 (IntAct/BioGRID) [PMID 24463511, 25281560, 33961781, 34079125]; H2BC21 (BioGRID) [PMID 35271311]; H2BC26 (BioGRID) [PMID 33961781]; H2BC4 (IntAct/BioGRID) [PMID 24463511, 25281560, 33961781, 34079125]; H2BC6 (IntAct/BioGRID) [PMID 24463511, 25281560, 33961781, 34079125]; H2BC7 (IntAct/BioGRID) [PMID 24463511, 25281560, 33961781, 34079125]; H2BC8 (IntAct/BioGRID) [PMID 24463511, 25281560, 33961781, 34079125]; H2BC9 (IntAct/BioGRID) [PMID 30021884]; H3C1 (IntAct) [PMID 24463511]; H3C10 (IntAct) [PMID 24463511]; H3C11 (IntAct) [PMID 24463511]; H3C12 (IntAct) [PMID 24463511]; H3C2 (IntAct) [PMID 24463511]; H3C3 (IntAct) [PMID 24463511]; H3C4 (IntAct) [PMID 24463511]; H3C6 (IntAct) [PMID 24463511]; H3C7 (IntAct) [PMID 24463511]; H3C8 (IntAct) [PMID 24463511]; H4C1 (IntAct/BioGRID) [PMID 24463511, 30804502]; H4C11 (IntAct/BioGRID) [PMID 24463511, 30804502]; H4C12 (IntAct/BioGRID) [PMID 24463511, 30804502]; H4C13 (IntAct/BioGRID) [PMID 24463511, 30804502]; H4C14 (IntAct/BioGRID) [PMID 24463511, 30804502]; H4C15 (IntAct/BioGRID) [PMID 24463511, 30804502]; H4C16 (IntAct/BioGRID) [PMID 24463511, 30804502].
VPS72 interacts with H4C2 (IntAct/BioGRID) [PMID 24463511, 30804502]; H4C3 (IntAct/BioGRID) [PMID 24463511, 30804502]; H4C4 (IntAct/BioGRID) [PMID 24463511, 30804502]; H4C5 (IntAct/BioGRID) [PMID 24463511, 30804502]; H4C6 (IntAct/BioGRID) [PMID 24463511, 30804502]; H4C8 (IntAct/BioGRID) [PMID 24463511, 30804502]; H4C9 (IntAct/BioGRID) [PMID 24463511, 30804502]; HMBOX1 (IntAct/BioGRID) [PMID 25416956]; HMGA1 (BioGRID) [PMID 35271311]; HNF4A (IntAct/BioGRID) [PMID 35140242]; HSF2BP (IntAct/BioGRID) [PMID 32296183]; ING3 (IntAct/BioGRID/HPRD) [PMID 15647280, 16230350, 24463511, 26496610]; ING5 (BioGRID) [PMID 33961781]; INO80B (HPRD) [PMID 16230350]; INO80C (HPRD) [PMID 16230350]; INO80E (BioGRID/HPRD) [PMID 16230350, 33961781]; IPO9 (IntAct) [PMID 24463511]; IRF8 (IntAct/BioGRID) [PMID 35140242]; JARID2 (BIND) [PMID 15542826]; JAZF1 (BioGRID) [PMID 33961781]; JUN (BIND) [PMID 15546613]; KAT5 (IntAct/BioGRID/HPRD) [PMID 15647280, 16230350, 20946988, 24463511, 26186194, 27153538 and 3 more]; KDM5A (BIND) [PMID 15949438]; KLF12 (IntAct/BioGRID) [PMID 35140242]; KLF15 (IntAct/BioGRID) [PMID 35140242].
VPS72 interacts with KLF16 (IntAct/BioGRID) [PMID 35140242]; KLF3 (IntAct/BioGRID) [PMID 35140242]; KLF6 (IntAct/BioGRID) [PMID 35140242]; KLF8 (IntAct/BioGRID) [PMID 35140242]; KPNA1 (IntAct/BioGRID) [PMID 26496610]; LHX1 (IntAct/BioGRID) [PMID 35140242]; LHX2 (IntAct/BioGRID) [PMID 35140242]; MAD2L1 (BioGRID) [PMID 33961781]; MAGEA10 (BioGRID) [PMID 26186194, 33961781]; MAX (BioGRID) [PMID 29028833, 33961781]; MBD1 (BIND) [PMID 14633992]; MBTD1 (IntAct/BioGRID) [PMID 27153538, 35705031]; MDFI (IntAct/BioGRID/HPRD) [PMID 16189514, 25416956]; MEAF6 (IntAct/BioGRID/HPRD) [PMID 15647280, 16230350, 28514442, 33961781]; MECP2 (BIND) [PMID 14633992]; MED6 (BIND) [PMID 15808511]; MORF4L1 (IntAct/BioGRID/HPRD) [PMID 15647280, 16230350, 24463511, 26186194, 28514442, 33961781]; MORF4L2 (IntAct/BioGRID/HPRD) [PMID 15647280, 16230350, 24463511, 28514442, 33961781, 35831314]; MRGBP (IntAct/BioGRID/HPRD) [PMID 12963728, 15647280, 16230350, 18218781, 24463511, 28514442 and 1 more]; MYC (IntAct/BioGRID) [PMID 30415952, 35013218, 35140242]; MYCL (IntAct/BioGRID) [PMID 28514442, 29028833, 33961781]; NAP1L1 (IntAct) [PMID 24463511]; NFATC2IP (IntAct/BioGRID) [PMID 28514442, 33961781]; NFIC (IntAct/BioGRID) [PMID 35140242]; NFIX (IntAct/BioGRID) [PMID 35140242].
VPS72 interacts with NFRKB (HPRD) [PMID 16230350]; NFYC (IntAct/BioGRID) [PMID 35140242]; NUP43 (BioGRID) [PMID 37689310]; P4HA3 (IntAct/BioGRID) [PMID 28514442, 33961781]; PARP1 (BIND/IntAct/BioGRID) [PMID 15808511, 24463511, 35271311]; PLAC1 (IntAct/BioGRID) [PMID 26186194, 28514442, 33961781]; POLR1E (BioGRID) [PMID 34079125]; POLR1G (BioGRID) [PMID 34079125]; POLR2A (BIND) [PMID 15899964]; PPP2CA (BioGRID) [PMID 29028833]; PRKDC (IntAct) [PMID 24463511]; PRMT1 (IntAct/BioGRID) [PMID 23455924]; PRNP (BioGRID) [PMID 36543142]; QPRT (IntAct/BioGRID) [PMID 26186194, 28514442, 33961781]; RAMP2 (HPRD) [PMID 16230350]; RB1 (BIND) [PMID 15949438]; RBL2 (BIND) [PMID 15525513, 15861133]; RHOBTB1 (BIND) [PMID 15949438]; RUVBL1 (IntAct/BioGRID/HPRD) [PMID 15647280, 16230350, 22939629, 24463511, 28514442, 33961781 and 2 more]; RUVBL2 (IntAct/BioGRID/HPRD) [PMID 15647280, 16230350, 22939629, 24463511, 28514442, 29028833 and 3 more]; S100P (BioGRID) [PMID 33961781]; SET (BioGRID) [PMID 26344197]; SIRT6 (BioGRID) [PMID 34244565]; SMARCA4 (BIND) [PMID 15780937]; SNRNP40 (BioGRID) [PMID 37689310].
VPS72 interacts with SOX5 (IntAct/BioGRID) [PMID 35140242]; SRCAP (IntAct/BioGRID/HPRD) [PMID 15647280, 16230350, 22939629, 24463511, 35831314]; SSRP1 (IntAct) [PMID 24463511]; STK11 (IntAct/BioGRID) [PMID 25640309]; SUPT16H (IntAct) [PMID 24463511]; TAF1 (BIND) [PMID 15899964, 15988478]; TERF2IP (BioGRID) [PMID 34079125]; TET2 (BioGRID) [PMID 30404004]; THRA (BIND) [PMID 15808511]; TRIM24 (BioGRID) [PMID 31753913]; TRIM25 (BioGRID) [PMID 29117863]; TROAP (HPRD) [PMID 16230350]; TRRAP (IntAct/BioGRID/HPRD) [PMID 15647280, 16230350, 24463511, 26496610, 29028833, 35271311]; UBASH3A (IntAct) [PMID 35914814]; XRCC5 (IntAct) [PMID 24463511]; XRCC6 (IntAct) [PMID 24463511]; YEATS4 (IntAct/BioGRID/HPRD) [PMID 15647280, 16230350, 24463511, 26186194, 26496610, 28514442 and 1 more]; YY1 (IntAct/BioGRID) [PMID 35140242]; ZBTB33 (BIND) [PMID 15543138]; ZFC3H1 (BioGRID) [PMID 22939629]; ZNHIT1 (IntAct/BioGRID/HPRD) [PMID 15647280, 16230350, 24463511, 28561026, 33961781, 35831314]; ZXDB (BioGRID) [PMID 33961781].
VPS72 is in a complex with ACTB (IntAct) [PMID 12963728, 14681455, 14966270, 15647280, 27153538]; ACTL6A (IntAct/CORUM) [PMID 12963728, 14681455, 14966270, 15647280, 16634648, 17101442 and 2 more]; ACTR6 (IntAct/CORUM) [PMID 14681455, 15647280, 16634648, 17101442, 25176633]; BRD8 (IntAct/CORUM) [PMID 12963728, 14681455, 14966270, 15647280, 27153538]; DMAP1 (IntAct/CORUM) [PMID 12963728, 14681455, 14966270, 15647280, 16634648, 17101442 and 2 more]; EAF2 (CORUM) [PMID 15647280]; EP400 (IntAct/CORUM) [PMID 12963728, 14681455, 14966270, 15647280, 27153538]; EPC1 (IntAct/CORUM) [PMID 12963728, 14681455, 14966270, 15647280, 27153538]; EPC2 (IntAct) [PMID 12963728, 14681455, 14966270, 15647280, 27153538]; H2AZ1 (CORUM) [PMID 15647280]; ING3 (IntAct/CORUM) [PMID 12963728, 14681455, 14966270, 15647280, 27153538]; KAT5 (IntAct/CORUM) [PMID 12963728, 14681455, 14966270, 15647280, 27153538]; MBTD1 (IntAct) [PMID 12963728, 14681455, 14966270, 15647280, 27153538]; MEAF6 (IntAct/CORUM) [PMID 12963728, 14681455, 14966270, 15647280, 27153538]; MORF4L1 (IntAct/CORUM) [PMID 12963728, 14681455, 14966270, 15647280, 27153538]; MORF4L2 (IntAct/CORUM) [PMID 12963728, 14681455, 14966270, 15647280, 27153538]; MRGBP (IntAct/CORUM) [PMID 12963728, 14681455, 14966270, 15647280, 27153538]; RUVBL1 (IntAct/CORUM) [PMID 12963728, 14681455, 14966270, 15647280, 16634648, 17101442 and 2 more]; RUVBL2 (IntAct/CORUM) [PMID 12963728, 14681455, 14966270, 15647280, 16634648, 17101442 and 2 more]; SRCAP (IntAct/CORUM) [PMID 14681455, 14966270, 15647280, 16634648, 17101442, 25176633]; TRRAP (IntAct/CORUM) [PMID 12963728, 14681455, 14966270, 15647280, 27153538]; YEATS4 (IntAct/CORUM) [PMID 12963728, 14681455, 14966270, 15647280, 16634648, 17101442 and 2 more]; ZNHIT1 (IntAct/CORUM) [PMID 14681455, 15647280, 16634648, 17101442, 25176633].